peptide serotonyltransferase activity
Gallus gallus, Gene Ontology annotations

Catalysis of the reaction: L-glutaminyl-[protein] + serotonin = 5-serotonyl-L-glutamyl-[protein] + NH4+.

Identifier: GO:0120294
Parent terms: is a acyltransferase activity, transferring groups other than amino-acyl groups
Child terms with annotated genes: histone serotonyltransferase activity (1)
Aspect: molecular function
Evidence codes: IEA electronic annotation; ISS sequence or structural similarity

Genes annotated directly (1):
- TGM2 (transglutaminase 2): enables, ISS; IEA
